Organism: Canis lupus familiaris
Source: miRDB v6.0
Method: targets predicted by MirTarget, scored from 50 to 100; a score above 80 is most likely real

Predicted targets, score 80 to 90 (17):
C11H5orf15, CDC40, EMCN, F9, HMGCLL1, KDM3B, MTBP, NSF, PAFAH1B1, PTBP2, RHPN2, SLC30A7, SLC9C1, TECRL, TRUB1, TSLIG2, VBP1

Predicted targets, score 90 to 100 (1):
CSNK1A1

Transcript models since retired from RefSeq, score 80 or more (29):
- XM_003432034
- XM_005621302
- XM_005621304
- XM_005621305
- XM_005623203
- XM_005624201
- XM_005627898
- XM_005629260
- XM_005636808
- XM_005636809
- XM_005638724
- XM_014109676
- XM_014115665
- XM_014116233
- XM_014117785
- XM_014119284
- XM_014119297
- XM_014119298
- XM_014119301
- XM_014121249
- XM_014121250
- XM_014121251
- XM_014122762
- XM_014122763
- XM_014122764
- XM_014122766
- XM_536470
- XM_545211
- XM_545633

microRNA: cfa-miR-2483
